# breast

Organism: Homo sapiens
Source: Harmonizome dataset GTEx Tissue Gene Expression Profiles
Set type: tissue
Association: gene-tissue associations by differential expression of gene across tissues
Measurement: gene expression by RNA-seq

The fore or ventral part of the body between the neck and the abdomen. (BRENDA Tissue and Enzyme Source Ontology, BTO_0000149)

High expression (1305):
TMEM161BP1, LALBA, ANKRD30A, VN1R53P, POTEKP, OXTR, BTN1A1, EEF1DP5, CSN2, ATP8A2P1, RPL19P1, SIAH1P1, AKAP4, CPHL1P, LINC00445, ZNF689, TFDP3, TNRC18P1, UBQLN3, CCDC70, MIR519A2, BPIFA3, CSN1S1, IQCF2, BOD1L2,
TRPS1, TNP1, SCGB2A2, GARIN3, PRM2, CHCHD3P1, EWSAT1, HMGB4, DNAJB8, NLRP13, CYLC1, IRGC, ACTL9, CYLC2, LINC00301, SPATA42, ACTL7A, FTMT, FANCD2OS, PDHA2, CST9, MYADML, ODF1, ROPN1, KIF2B,
BRDT, GRIK1-AS1, IZUMO3, SGK3, CST9L, SMCP, RNF151, RPL5P13, CSN3, TANK, SCP2D1, CYP4Z1, UBE2CP2, ACTL7B, CIMIP4, SHCBP1L, TMEM247, ALX4, TPD52L3, PRM1, LYZL6, CYP4Z2P, CX3CL1, ZNF729, ACTRT2,
TEX44, LINC02584, TMCO2, ANKRD62P1-PARP4P3, POTED, TXNDC8, RAD18, SYCP2, MOCS1P1, ETV3L, ZNF92, SLC35D4, PGK2, TBC1D9, ABCC11, LELP1, LINC02089, MTCL1P1, PRR30, ETF1P2, TSNAX, GSC, TACC1P1, RAB6C, SPEM2,
GARIN6, FAM24A, LYZL2, MAGEB1, SUN5, LINC00347, CAPN11, ZNRF4, RNASE11, MMP20, ZCCHC13, UCP1, RPS20P15, NACA2, VN1R32P, NLRP8, C1orf185, PIGL, IQCF5, ESX1, MS4A5, PSMC1P11, ZNF670, ARL15, MUCL1,
XAGE3, CETN1, GOLGA8F, FSCB, KIT, LINC00608, KRT17P3, PPP1R2C, LINC00917, EDDM3B, LSM3P4, EIF4BP4, EIF3IP1, FEM1AP1, PROKR1, HCAR1, MIR4454, SPAAR, STC2, HTATSF1P1, DNAJB8-AS1, HERC2P8, PAGE3, SSMEM1, C1orf167,
ELOCP22, ST8SIA6, GLRA3, RBP7, C16orf78, SPMIP9, RNA5SP395, IQCF5-AS1, LINC00919, TNN, LMX1B, FTH1P1, ABCB5, PHF7, MIR616, MAB21L1, MIR5685, CT62, BTNL9, C20orf173, TRIM42, CCER1, SMAD1, CALR3, CYP2G1P,
CKS1B, MKRN6P, OBP2B, DNAJC19P7, TRIML1, CIBAR1P2, FAM124B, CD300LG, SYNJ2-IT1, FABP4, OR9Q1, LYPD4, NPM1P48, FAM241A, GK2, NBEAP3, CXADRP1, AKR1B1P6, ILF2P1, DDX19B, MYB-AS1, SPATA22, PTCHD3, RPL3P10, XRN1,
GTPBP10, SPATA19, CIDEA, TAS2R63P, AQP7P2, SPEM1, MRPL15P1, ADGRL4, SAXO1, SPATA3, MRPL35P2, ELMOD3, ZNG1F, TRARG1, PRRT4, LINC00690, GPIHBP1, LGALS12, VDAC1P10, FEM1AP4, PSAT1P3, GPR146, SLC19A3, TBC1D21, PEX11A,
CIDEC, DIAPH3-AS2, HEBP2, SLC7A10, TNP2, SDE2, RNA5SP452, FASN, OSBPL10-AS1, ELOVL5, OR4D6, GRAMD4P1, GPAT2, PLIN1, AQP7P1, LINC00583, WEE2-AS1, ANAPC10P1, HNRNPA1P47, DPRX, LIPE-AS1, ANGPTL4, SEMA3G, OR14A2, TNMD,
NPY2R, BHLHE40, ADIPOQ-AS1, ZNF22, ADIPOQ, OR7E22P, CCDC179, ZC3H11D, AQP7P3, AQP7, KLF11, ARHGEF15, EIF2A, ACLY, LINC00303, MTND2P31, KRT41P, MAGEB18, CST13P, LIPE, OR7E129P, ADAD1, FNBP1L, RNF125, GARRE1,
RNVU1-18, PLCZ1, SSX4, MYSM1, GYG2, BLOC1S5, CD300LD-AS1, ADRB2, SPACA7, PLAAT5, KERA, FGF16, SERHL2, INHBB, TIMP4, ACVR1C, ZNG1C, PCDHB2, TBC1D15, SIAH1, PGAM1P2, PKD1L2, SEC24B, NMB, PRXL2A,
HSPD1P7, SLC66A1LP, KCNMB3, RABEP1, NFIB, SCGB1D2, LEP, SPATA31D5P, RTN4RL1, STAC2, RPS10P28, MIR1182, LVRN, GPAM, AIFM2, CD36, AUTS2, SPATA31F2P, CYB5AP5, ADAM6, FZD4, GFRAL, ZNF209P, FAM89A, SNORD21,
THRSP, RCAN1, GPX4, IPO11, KLF7-IT1, MAML2, UVRAG, ARHGAP29, CSAD, SNX5P1, VKORC1L1, SPRY1, CTC-558O2.1, PNPLA2, GOLGA6L6, OPRPN, TAT, MCCD1, SLC5A6, TMCO5A, NWD2, PIP, C5orf58, UGT2B11, CLPSL1,
YES1, CA6, MYLKP1, ANAPC10, RBFA, ROPN1B, LHX6, C5orf34, ASB17, NOTCH4, PES1P2, ANKRD53, TXNIP, TM4SF1-AS1, PPARG, C16orf90, COPS5P1, GOLGA6L2, MRE11, HMCES, ANHX, CDKN2C, VTCN1, SLC16A6P1, ANKRD20A17P,
CEP164P1, ARL2BPP3, EIF4EBP2, PLIN4, MYB, RDH5, CLDN5, TSGA13, MTARC1, RFX8, RLF, AIMP1, TUBB8P6, BCAR3, SAV1, TMEM78, GGCT, POTEC, UBTFL6, SNORA69, DEFB132, NMT2, ADAM32, POLN, STAT5A,
G0S2, ADAMTS18, AQP7P4, CYP3A7, FSCN3, BTBD6, SPRED2, ARHGAP42P2, PEMT, SYCP1, UBL4B, RNU1-27P, PASD1, TESMIN, SCARNA2, RAMP2-AS1, SLC28A3, CCL28, ZNF833P, TRIM64EP, PLXNA4, CHCT1, SRARP, PLAAT3, PIK3R3,
PLIN2, CBY2, DIPK2B, ADAMTS12, C19orf12, AACS, CEACAMP1, CICP8, APOLD1, PSMA2P1, HMGN2P15, C10orf90, SNORA72, DEPP1, APCDD1L-DT, LINC01548, MCPH1, GABRP, SFRP2, OR7E101P, CAPZA3, CTAGE1, LRRFIP1P1, TMEM135, FUNDC2P2,
ESYT1, SDHDP6, BECN2, VCX2, CEP57L1P1, OR10Q1, ANO1-AS1, PML, GPD1, KRT81, FAM47A, KRT17, MOCS1, DGAT2, RPL35AP4, SPOPL, TDRD5, HPX, CRNDE, TCF15, LMO7DN, PSMG2, LINC01553, SLC25A15P5, MIR4730,
GOLGA8CP, HSPD1P16, POU2AF2, PRKAR2B, MIR193A, THA1P, OR7E13P, ADGRD2, NPM1P51, PEX19, NEK10, SPZ1, RNY4P19, RBM3, SCD, LDHAP1, GPATCH11P1, RNU2-2, CYP26A1, SSU72L4, S1PR1, LINC00395, PRKAA1, SCGB1B2P, SLC15A5,
PUM1, SOCS5, TCF7L2, RASA2-IT1, PDGFB, SPATA31F3, FOXJ3, POTEE, CREB1, ELF5, LPP-AS2, FAM86GP, AVPR2, VWFP1, KRTAP13-4, BMP6, BAGE2, RPL29P14, MFAP3, ANKRD36C, NSMCE2, CYP4F23P, KRT77, TPTEP1, RNF2,
LACRT, TLL1, SPATA16, FAM47B, IL22RA2, TPTE, LINC00927, MRGPRX3, RPS26P49, KIF25, DCAF4L2, VEGFD, ADH4, MRPL45P2, ESRRAP2, CCT8L2, ANGPTL8, ZNF354B, IMPG1, HSFY1P1, CYCSP10, FAM133CP, RPL36AP43, ZNG1A, SPRY2,
ADAMTS3, GLYATL2, FAAHP1, ITIH6, FAM228A, MEOX1, GJC3, LINC00648, SUB1, MAP1LC3C, INTS12, PRPF18, JMJD1C, ANGPT2, TCP11, IRX1, DPT, NLRP5, ANO1, TMEM26, LINC00499, OR51B8P, LINC02902, SYNE3, CCDC50,
CNTNAP3B, SFRP1, LINC00929, EEPD1, ANO2, CNOT6L, PSMC1P8, ADH1B, TFAP2B, RPL9P32, ARHGAP40, ANKRD20A14P, RPL6P29, GAGE2A, DUSP4, SMNDC1, FDCSP, MRAP, DDIT3, PRM3, THUMPD1P1, CCNG2, NPM1P12, ZNG1E, SCN4A,
MRGPRX4, CDC42EP4, ICE2P1, TUBA3C, CDC26, DLL4, GNPATP, RBMX2P1, TMEM101, PPP4R3B, EGFLAM, ANKRD30BP1, SNORC, AGPAT2, MYCT1, INPP4B, CEBPA, CDH5, VN1R6P, ACACB, GPR79P, WNT11, KIRREL3-AS1, ITGB1BP1, TP53I11,
CCSER1, TUBB8P1, TBC1D16, CBX3, IL3RA, SMIM23, TMEM225, ITPRIPL1, GSTCD, MPHOSPH6, PGLYRP2, ZIC2, CPM, LINC00838, R3HDM2P2, GHR, MPZL1, MCM9, OR1E1, RETSAT, RPL34P34, CCDC83, MMRN2, LINC03124, GPATCH11,
ATP5MFP1, IRX5, NFATC2, MYBBP1A, LIMA1, SLC29A4, ALG9, RBM22P3, SLC29A1, ANKRD30B, IRX4-DT, TIE1, TWIST1, RNY4P25, NAALADL2-AS1, CEACAMP5, PHOSPHO2, CLPSL2, RAMP2, PI15, C14orf180, GAGE12I, ABCD2, GPBAR1, ZNF138,
TERF1P1, PTHLH, SEC14L2, LRRC8C, ANP32BP2, MIR1231, CNTFR-AS1, HOXB-AS1, ADAM5, MAGI1, CNN2P3, CALB2, CST8, BHLHE40-AS1, ATG10, FSIP1, MTND2P23, EDN1, LGALS14, AK5, ZNF117, POM121L8P, PDCL3P5, AREG, LPL,
USP33, MEST, RAB3GAP2, LTN1, USHBP1, RPS12P15, PTH2, KLB, SRFBP1, COX7B2, CICP18, TMEM62, JUN, SLC27A3, IRX6, HAUS3, XRCC6P1, ARID4A, LINC00971, GALNTL5, ZNF548, RPL37P2, CETP, CD248, EGFLAM-AS2,
ZNF24, RPL3P8, CABS1, ENO1P3, CPNE8, CIMIP7, NMD3, KRTAP6-2, RPL37P3, MAGEA4, KRT18P43, GALNT15, OR52N5, NAV2-AS1, CCDC158, OR11H13P, ATP13A5, EGOT, SYN2, CTAGE11P, PRKACG, DEFB119, MRTFB, HYCC1, HMGB3P3,
ELOVL3, SLC4A7, MAP3K1, ELOVL6, TXNDC2, LINC02914, CPSF4L, ATXN3, MTMR12, HAT1, RNU11, MYBPC1, SNX18P16, FAM13A, REXO1L1P, WHAMMP3, RPS4XP14, PGAM5P1, OR6B3, PLEKHA8P1, ZNF366, SP2, IRX3, NOCT, HAUS2,
TEX55, PGAM1P5, MGP, RSRC2, DCLK1, TGFBR2, PLEKHG1, KCNAB1-AS1, ADAM12, ETV6, NCOA2, GART, G2E3, MBTD1, TCF4, ANTXRL, OR11H6, NPM1P13, MANEA, NOVA1, POLR2E, VEGFB, MED4-AS1, BCAP31, OR7E102P,
C15orf32, SERTAD4, ODF2L, INSYN2B, CCDC59, LINC00639, PGRMC2, HAPLN3, MMD, CMTM7, FER1L5, MTND1P2, FOXL3-OT1, TTC36, UTP15, ORMDL3, NEK2P4, ZXDA, PGGT1B, CYP2G2P, SOX17, RNA5SP152, JAG2, IQCF1, MARCHF5,
OSBPL9P2, GTSF1L, LHFPL6, EXOC2, CACUL1, CEP57L1, VSX2, TEX28, DNM1P34, C16orf82, SLC7A13, DMBX1, RRAGC, MT1CP, EEF1DP1, RUNX1, AOC2, CEP68, CILK1, SNORA26, KRT8P41, SNORD9, OR4A1P, GAPDHP22, GSTTP2,
GPR4, GAGE2C, CXorf66, KIAA1217, ABCC12, NUDCD1, MIR1255B1, CAP1P2, GFRA1, ZNF143, EOLA2, LOXL4, METTL14, HMGB1P21, RPS16P5, LINC00272, ULK4P1, GUSBP3, ERV3-1, MESP1, DST, PNLDC1, MAPT-AS1, NEUROG2, DCD,
INSL6, TFAP2A, SPPL2C, GATA3, ARHGEF7-IT1, AADACL3, ELOVL2-AS1, MIR324, OR5AP2, PPP2R1B, ABLIM3, MTOR-AS1, TTC6, DLC1, KLK5, DDX6P1, VWF, PPP1R26P3, ZBED3-AS1, SIK2, FTH1P24, DISC1FP1, ADH1A, FABP9, KCTD12,
BNIP2, SPATA31D3, APOL4, OVCH2, SERPINA11, DKKL1, ZNF492, ST8SIA2, ITSN1, EBF3, PSG1, CT83, DDX47, SNX19P2, GSTM5P1, KLK14, PAPPA2, FNDC8, OR2R1P, KRT18P12, CITED4, SEPTIN14P23, SAA1, OR6B1, AFP,
ACKR1, PHIP, KDM3A, SPATA31F1, DMRT2, HMGB1P11, RPL10L, ADAM30, C6orf141, TM4SF1, CHPT1, OR4K11P, TSSC2, GRK3, KRT79, ASPNAT, AGTR1, CCNH, NUP35, TIGD2, SRPX2, POLE4, PMEL, ZNF99, KCNJ2-AS1,
TNFRSF8, TESK1, MED13L, PFKFB3, PELI1, NCOR1P1, GNG11, MYO6, ITIH5, GPHRB, MEOX2, S100A13, MCTP1, FGF10, MIR593, PKN3, C1QL2, BOK-AS1, PDGFRL, ADAM3A, SNORD14A, F2RL3, MAFF, ZIC5, GALNT6,
OR11J2P, HOXC13-AS, ST6GALNAC3, PLEKHG4, ANKRD20A12P, NDUFA5P3, PSG3, TFAP2C, ACSM4, FFAR3, PIK3C2G, AIRIM, RPL17P50, MIR548BA, VAX2, SPATA9, APOL3, PKD1L1, S100G, LRCH1, NRN1, SAA4, USP17L13, RELL1, ELK2BP,
OR10A3, PDE2A, OR6W1P, EEF1A1P6, FOXI1, CNOT2, BACH1-IT3, SETD9, AKR1C5P, SESTD1, MT1A, KDM4D, FAM76B, FOXD4L5, ZNF800, UBR5, NR1H3, LINC00601, UBAC2-AS1, LINC00840, IQCH-AS1, NAALADL2, SHOX, HERC2P5, IRS2,
ARHGAP20, MDFIC, LINC00536, SRPX, ABCA9, PPP2R5A, RICTOR, RIGI, RNY3P9, OR56B2, ZNF792, LTF, SLC26A3, FGF13-AS1, ARHGEF7, TMA16P1, ARHGEF38-IT1, CECR7, OR9I1, RSRC1, MYEOV, SLC26A5, HIVEP1, SPATA8, SLC22A12,
HMHB1, TENT2, NEDD1, PPIAP10, LINC00687, NUB1, KRT18P36, HTR7P1, RPS3AP47, ASNSP1, SNORA48, IGSF11-AS1, OR5I1, C20orf141, FMO2, LAMC2, CHD9, IQCF3, PCP2, SPANXC, OTUD6B, KRT18P7, EGFLAM-AS3, LINC00226, RPL41P1,
NAV2, ANKRD61, OGFRL1, TM4SF18, SLC10A7, CDK2, SNORA71C, NOS1AP, SPINK8, NUP210P3, GABRE, UBTFL1, WWP1, CYYR1, TMEM225B, PRSS54, PPP1R1A, ABCA10, OR5P3, ANGPTL2, NRIP1, HMGB1P31, LEPROT, PSMC1P9, IGLVIVOR22-1,
KDM7A, SNORA80E, NAALADL2-AS2, CLSTN2, RNY4P24, ENO1P2, DUSP21, CYGB, IGSF10, ZFAND4, EIF4EBP1, MICOS10P3, LYZL1, SOX18, DOC2B, PTTG1P1, ATP5PBP7, RPLP1P11, OR4K12P, DCST2, SLC39A6, CDC14A, CBLL2, CLDN19, CDK17,
MIR1260B, ECHDC1, GHRH, NEDD9, DUSP6, MACROD2-AS1, DHX15, RAP1B, ATOSA, PAICSP1, AKR1E2, NUP155, SNORA3A, PPIAP14, C1QTNF9-AS1, PTPRM, DHRS2, C4orf17, NBPF4, ADSS2, LINC02209, SOX10, GNAT3, RPL3P2, FOXI3,
CFAP97D1, OFCC1, NIT2, ORC2, ETS1, FOXO1B, RAB1C, KLF6, HMGB3P10, ACSBG2, CDC27, FBXO47, WDR20, PIK3CA, DIRC1, TEX38, GABPA, THAP9-AS1, LOXL2, CREB3L4, UGT2B28, RPS26P35, CBLB, CYCTP, GRPR,
BFAR, ZNF849P, C15orf40, SPMAP1, DUXAP4, OR1C1, ARL4A, OVCH1-AS1, PLEKHF2, OGA, HEATR5B, ALKBH1, BCRP7, CLEC1A, NFKBIZ, GAPDHP16, ZNF807P, AZGP1P2, MIR7515, CD93, FRS2, NOSTRIN, SAA2-SAA4, SCYL3, C2CD4B,
MIR644A, CATSPERG, MED4, HMGN2P21, EFCAB3, LSM6, MMP27, SORCS3-AS1, SLC25A1, RAB30, SAA2, METTL25, OR2A25, IFI44L, HMX1, NANOGP3, ZZZ3, FBXO31, SRSF3, PSG10P, IQCJ, SCRN2, BDP1, RPL39P5, EDNRB,
PCDHB3, PANK3, RMDN3, NDUFA5P4, ARID5A, MTCO3P2, ARHGEF6, GTF3C3, LOC401913, CAPN6, TMEM100, CLEC14A, EBF1, PIK3R1, STOM, NCK1, GPR42, IRX2, RNY4P4, LINC00472, NBPF6, ANG, SPANXN4, RGPD8, RBM46,
KLK3, STK32B, MIR5006, PTENP1, CSNK1G3, NBPF25P, EYS, FAM114A2, COL25A1, FAM187B, OR4C11, PDK4, RPS3AP35, TMEM237, PLK2, CNTFR, GTF2H2B, CABLES1, CAT, CTD-2118P12.1, OR2A7, CCDC15, CENPCP1, FAM204A, RPS7P11,
RPLP2, PCGF7P, PIGHP1, ZNF595, HBZ, ARHGAP42P1, CCDC14, ATP7A, RASIP1, SHANK3, RPL21, BCL6B, ZMYM5, XBP1, MTF2, ADAMTS15, BTBD7P1, ZNF627, OR5P4P, OR8B4, SP3, GAPDHP42, LINC01216, NANOS1, RNA5SP129,
PALMD, EGFLAM-AS4, DCX, EEF1A1P42, DDX3P1

Low expression (26):
B3GNT4, CRYBA1, RPS4XP2, C1QTNF8, MIPEPP1, MIR4482, MIR29B2, ASIC5, F11, TNPO1P2, HSPA1B, IFNA10, OR4C6, OR2T12, GAPDHP49, SAMD11P1, RNU5F-4P, FBXO36-IT1, RPL11P5, OR6C65, PKMP1, JAKMIP2, SLC25A5P8, STK33, FDPSP4,
HSPA8
